Organism: Mus musculus
Source: miEAA, GO Annotations indirect mature

microRNAs (3):
- mmu-miR-101a-3p
- mmu-miR-26b-5p
- mmu-miR-16-5p

microRNA set: negative regulation of synaptic transmission, dopaminergic (GO:0032227)
